GO term: histamine-induced gastric acid secretion
Species: Rattus norvegicus
Database: Gene Ontology annotations
Description: The regulated release of gastric acid induced by the interaction of histamine with H2 type receptor receptors with subsequent activation of adenylate cyclase and elevation of intracellular cyclic AMP.
Identifier: GO:0001697
Parent terms: is a gastric acid secretion
Aspect: biological process
Evidence codes: ISO sequence orthology

Genes annotated directly (1):
- Hrh2 (histamine receptor H 2): acts upstream of or within, ISO
